Organism: Homo sapiens
Source: miEAA, miRTarBase mature

microRNAs (18):
- hsa-miR-1277-5p
- hsa-miR-129-5p
- hsa-miR-190a-3p
- hsa-miR-203a-3p
- hsa-miR-26b-5p
- hsa-miR-3064-3p
- hsa-miR-3119
- hsa-miR-4438
- hsa-miR-4455
- hsa-miR-4715-3p
- hsa-miR-4776-3p
- hsa-miR-5011-5p
- hsa-miR-510-3p
- hsa-miR-511-3p
- hsa-miR-574-5p
- hsa-miR-6867-5p
- hsa-miR-744-5p
- hsa-miR-889-3p

microRNA set: 2022-03-03 00:00:00
